Gene list: RORB+ CCDC68+ Layer 2-3 Glutamatergic Neuron CL0000679
Species: Homo sapiens
Database: Enrichr library Azimuth Cell Types 2021
Set type: marker genes of a cell type
Resource: https://azimuth.hubmapconsortium.org/

Genes (10):
COBLL1, PTPRZ1, VIPR2, LRRC4C, COL5A2, RORB, LINGO2, NTNG1, CCDC68, CNTNAP5
